# DIAMIDE

Organism: Homo sapiens
Source: DSigDB
Evidence: PubChem bioassay activity

Targets (6):
- CBX1 (chromobox 1): Potency 19.9526 uM
- EHMT2 (euchromatic histone lysine methyltransferase 2): Potency 2.6679 uM; Potency 7.9433 uM
- MAPT (microtubule associated protein tau): Potency 7.9433 uM; Potency 14.1254 uM
- MPHOSPH8 (M-phase phosphoprotein 8): Potency 31.6228 uM
- RGS4 (regulator of G protein signaling 4): Potency 2.9935 uM
- VDR (vitamin D receptor): Potency 6.3096 uM
